Organism: Caenorhabditis elegans
Source: WormEnrichr library Coexpression Predicted GO Biological Process 2018
Set type: genes predicted for the term from their co-expression with genes already linked to it

Genes (200):
gsy-1, msh-6, zwl-1, cars-1, gmps-1, cyp-31A2, cra-1, nmrk-1, app-1, ima-2, cdc-48.1, pigk-1, vacl-14, nars-1, Y45F10D.7, disl-2, F25G6.9, par-4, rpl-11.1, dhod-1, mtrf-1L, puf-3, ppfr-4, cogc-5, atad-3,
gld-1, letm-1, fbf-2, fln-1, uba-2, fkb-6, csr-1, ubh-4, luc-7L3, rpt-6, K04C1.5, elli-1, daf-31, gfat-2, marc-6, uba-1, abcf-3, K12D12.5, mrp-7, smgl-1, cept-2, ears-1, F46B6.6, hsp-1, clk-2,
ints-2, dis-3, kars-1, prg-1, ife-3, exos-4.2, hrde-1, cpar-1, haf-6, C01F1.6, ufd-3, prmt-5, tbcd-1, cpb-1, rps-3, puf-8, xpo-3, sep-1, gfat-1, rps-4, mrp-4, pygl-1, prde-1, cdc-48.2, rrf-3,
hip-1, bckd-1B, rpsa-1, gla-3, chc-1, mtss-1, T09F3.2, acly-2, fars-1, rpn-5, cogc-1, kat-1, sqv-1, golg-5, Y57A10A.31, lin-41, mppb-1, zyg-8, hsp-4, fce-1, copb-1, Y53C12B.1, tars-1, hsp-60, eif-2Bdelta,
fdps-1, skih-2, rpn-2, wago-4, copg-1, cul-3, qns-1, coq-5, cgh-1, fars-3, ppw-1, sart-3, clh-5, F44E7.4, tin-9.2, ocrl-1, zyg-9, mut-7, ima-1, him-3, pars-1, let-754, tat-3, xpa-1, dars-1,
sti-1, tufm-2, mre-11, gex-3, pph-5, T05H10.1, iars-2, catp-6, sqv-2, tsn-1, mogs-1, ced-3, copa-1, hsp-90, hsp-6, egl-45, thum-1, pas-7, nud-1, odr-8, nra-2, ddl-3, nsun-2, cye-1, wars-1,
cpb-3, C17G10.1, pas-4, alkb-8, mrps-15, cpg-1, mut-14, erfa-3, spg-7, sdha-2, ech-5, coq-8, glh-2, npp-9, cct-4, npp-14, sec-23, nos-1, nuo-5, erfa-1, eif-2A, sod-2, mlst-8, R06F6.8, mrps-18B,
hrpk-1, chin-1, farl-11, rpn-1, map-2, kca-1, vha-7, vps-54, psme-4, tpp-2, abce-1, cox-15, vps-35, daf-41, cyp-31A3, mars-1, dro-1, sqv-4, acl-8, R74.7, dhhc-6, T04A8.7, wrn-1, eelo-2, rme-2

Set: N-terminal protein amino acid acetylation (GO:0006474)
